Organism: Homo sapiens
Source: Harmonizome dataset DepMap CRISPR Gene Dependency
Set type: cell line
Association: gene-cell line associations by sensitivity of cell line to gene knockdown
Measurement: relative cell proliferation

Genes (589):
CIMIP2B, INMT, FIZ1, TTC28, MBD1, DPP8, GRIN3A, BFSP1, PAQR7, OR8D4, ZNF22, C19orf12, GPX2, NIPSNAP3B, ZNF398, TMPRSS13, ZNF333, DUSP1, BICD2, SERPINE2, PLEKHB2, EMID1, FRA10AC1, YTHDF1, GARRE1,
CDH8, RNF7, FHOD1, C1QTNF6, GCHFR, DUSP12, PLA2G4A, KRTAP8-1, VCAM1, NAP1L1, B3GNT8, HPS6, HSD17B3, RHPN2, TLR1, DAPK1, CDSN, SLC30A5, CEP89, GPR101, RAP1GAP, FST, TIGD6, GABRA5, OSER1,
WNT2B, ZNF121, MARF1, PCDHA11, AQP6, OR4C6, KRTAP20-1, ZNF536, GRK7, PLD4, ZFP90, TPM2, USP30, SFXN2, EID2, SPTBN4, STAT2, MSANTD3, FOXB1, PPP3CA, ALDH5A1, CCDC97, PTPRU, PTCHD4, ERBIN,
SMLR1, KIAA1586, OTX1, POU5F1, ZKSCAN3, TMEM181, CACNG5, MST1R, PRAM1, LRRC8A, HS3ST3B1, SNX21, OAS3, ZNF428, NAA11, SERPINE3, PIPOX, TRIM26, LINGO3, GPR150, STX7, MPO, CALCRL, IFNA2, PNRC2,
GPC2, PCMTD1, FBXL19, CDH22, TENT5D, EPHA8, SLC14A2, NRBP2, WNT7A, DDX4, ZFP91, MGAM, CWF19L1, HIPK1, CCBE1, IKBIP, NODAL, LCAT, PAK5, CDC25C, FRMPD1, CLEC1A, SLC26A5, SLC43A1, KLK4,
TRPC7, CLDN25, RTP2, TFPT, CCNDBP1, SEC23IP, SLC25A20, PLEKHB1, PSMB10, GPANK1, SIGLECL1, PLAC8L1, KRT32, HVCN1, SPRED3, RBM45, GLI3, TMOD1, VAV1, BARHL1, WSCD2, PSKH1, NCCRP1, KIF26B, CDH5,
LACRT, IQCE, MCF2L2, TRNP1, CWC27, RNASEH1, ZNF551, ADCY8, NKX2-5, OSBPL10, MZT2B, MALSU1, MSH5, SH3BGRL2, SIGLEC1, COBL, LZTS3, TAS2R7, PGM5, CREB3, TOR3A, PMFBP1, PSMD9, KRTDAP, MPP2,
NRAS, TMEM87B, B3GNT6, ACOT12, COL17A1, TMEM38B, CRLF1, GAN, ERN1, SET, GABBR1, RNF149, TGFBR1, CEACAM16, KYNU, NPHS2, IFT80, RNASE1, FOXD2, B3GNT7, CEMIP2, PHF19, CKLF, IFT172, FAM13C,
VEGFD, ITGA6, LGI4, RECQL5, MTMR4, ZNF599, IGFBPL1, EIF4EBP1, KMT2E, SLIT1, RCN2, NEK4, TTC9, SP5, FOSL2, DHX40, TSPAN31, BAAT, NIPSNAP3A, LAMA1, OR1N2, KCNA3, OR13C8, MLH1, RYR1,
OR2Z1, BLOC1S2, TRIM54, KCTD15, CABP7, EPHB3, RDH8, LRRC14B, ZNF442, ZGPAT, OR2K2, ENDOD1, SHCBP1, GRM4, CRIPT, NTNG2, PECR, GNAQ, DKK1, OR6C3, PIP5KL1, IFIT2, TRPM3, RAX, MACROH2A2,
C3orf22, ACADVL, COQ5, TMTC4, NTHL1, STK24, ALKBH7, BRCC3, COL3A1, OR11A1, PDIA2, TRIM3, B3GNT4, FCSK, PYGL, LOXHD1, METTL21A, TMEM140, ADA2, TRIM23, PCGF6, DPY19L2, CALN1, PRL, ABCG2,
PDLIM5, ZNF79, NCF1, PARN, STEEP1, NABP2, RBM15B, SLC35F6, MS4A5, C12orf56, TCIRG1, RXFP4, TMPRSS12, CARF, OR2S2, ALKBH3, HBQ1, MAP1LC3C, VN1R4, DRC5, ERMAP, DGKA, FCN3, NCMAP, SLC25A48,
C9orf85, F3, PLSCR3, LINS1, FKBPL, TSPO2, OR2AE1, PADI3, PCTP, MAVS, CACYBP, OR7C1, TMEM263, RNF44, SFXN4, TRMT61B, FOXC2, SLC6A7, BARX1, AGAP2, C21orf58, SEC24D, ABCA1, TULP1, ALDH1B1,
L3MBTL2, TRAPPC13, PCOLCE2, ZDBF2, TDRD5, CAPN14, CCDC14, RHBDD2, KRTAP19-6, XRRA1, PIBF1, ZFAND5, COL13A1, CDC25B, FAM219A, CYP4X1, EGFLAM, TSPYL2, KDSR, AFMID, ANKS6, PLEKHG2, NME8, C3orf18, OR56A3,
PLEKHO2, PTER, UBE2F, ACOT13, TNFRSF19, BAZ1B, TREX2, MTF1, OBI1, SPMAP1, IGFN1, PROK2, OR4S1, RAB1A, TXN2, APOA5, CDH24, ATF6B, NRP2, EML6, SORCS3, SYNE3, SLC22A9, TSC22D3, MTTP,
FSHB, LMF2, INPP5K, ILKAP, CUL7, LSR, TSSK3, ESPNL, AGXT2, TCF19, HTR3E, SLMAP, INSL3, PARP1, TDRD1, MPIG6B, RNASE13, LIPJ, MAPK4, INO80C, MYOCD, RNASEH2C, ZNF786, HECW2, MRPL40,
SALL1, ALPK2, ZSCAN20, KLF8, RERG, MIXL1, RND3, ARIH2, UQCC2, UBE2G2, PRSS21, ABCA5, GBP5, UBE3C, EPHB1, HUNK, PCNX1, SEPTIN10, TBC1D15, IER2, KIFBP, PBLD, OR1L1, SIPA1L3, RABAC1,
DENND3, CNTNAP3, TEC, FBXW12, TMEM87A, CEACAM21, SSTR4, DLL3, ZNF799, DDX1, NSUN2, PI4K2A, SLC12A1, WNT8A, WDFY2, NBL1, ENHO, TMEM72, RAB39A, ERICH4, TMEM8B, ERLEC1, EPHX4, IGSF10, CCR1,
HNRNPH3, GPRIN2, SLC35F2, COA8, RAB24, ANKRD66, HIP1, DNM3, SIK3, TMEM94, CCDC125, POC5, FNDC10, HSP90AA1, DLGAP3, GXYLT2, POU2AF3, ADGRL3, PRSS12, GLUL, ZNF236, OIT3, TRIM68, BLVRB, MIGA2,
NCF4, GPATCH1, XTBD1, AKR1B10, FICD, CEP290, AMER3, CIC, SRRD, ENTREP2, POLE3, TBCEL, BRI3, ARFGEF2, NPAS4, VIL1, RAB11B, SRRM2, SLC2A13, BBX, ZNF461, SCTR, INAVA, SPINT2, PRPSAP1,
NDUFAF6, SELENOI, C3orf70, ST8SIA3, MORN1, DMRTA2, RAB2B, RSRP1, UCN3, TFCP2L1, CLK4, DNAJC3, MAF, SPAG17, SLC7A9, FAAP24, RNASEH2A, TEAD2, TSLIG3B, BLCAP, CTNNAL1, TRAF4, ADAP2, NOS2, PLIN4,
PPP2R5B, CNOT4, NUDCD1, TNIP2, PABIR1, EEF1E1, ROS1, CCDC9, MPHOSPH8, VPS4A, KCNG1, TMEM81, CIRSR, FGF19, ZBED3, RMND1, SLC7A1, SPHK2, MKRN3, AJAP1, ADAMTS12, COX6A2, CCDC6, GLIPR2, SREK1IP1,
TMEM41B, MFN1, CLDN8, SH3BGRL3, IQCF1, C19orf84, PAGE4, TPST1, GABRD, FLACC1, UBE2D1, LRWD1, ZFHX4, NDRG2, SREBF1, XRCC1, EIF2A, SGCD, GDF1, PHF24, ASPHD1, OR2T4, DOK7, LGI3, CBLN4,
RASL10A, FSTL4, LTB4R2, OR52H1, TGFA, ACAD9, ATP1B4, MAP6D1, CYB5B, ULBP2, MPDU1, PCNX3, AQP10, TAF11

Gene list: HDMYZ
Acute Myeloid Leukemia cell line (Cancer Dependency Map)
Link: https://depmap.org/portal/cell_line/ACH-000190
